Organism: Homo sapiens
Source: ChEA3 tissue library, breast
Content: genes co-expressed with the factor in samples of this tissue

Co-expressed genes (300):
GEMIN8P2, ZSCAN5C, FAM166AP4, SLC29A4P2, DUOX2, RP11-1081L13.5, WBP1LP7, OR4F6, LIPT1, INS, KRT18P50, GNB1L, TRIM51FP, CTB-14A14.2, MKRN2OS, AC092610.12, DUX4L26, EXOSC4, MINAR1, BECN2, MAF1, DUX4L17, NALF2, ZNF705D, COX15,
CCER1, GALR2, KIAA0586, CTC-339O9.2, LL22NC03-22A12.9, OR51F1, RFC2, RSBN1, RP11-81A22.5, NR2E3, RGS8, TRPC7, RP11-66N11.6, RPL23AP14, RP11-12P19.2, RP11-314N2.2, GXYLT1P4, B3GNT6, NT5C1A, KRTAP9-7, CCT8L2, CEACAM21, ATP5PBP6, RP11-162O12.1, SOAT2,
ST7L, AC009892.2, AC068042.1, OR6K6, OR4C3, SOCS2P1, RP11-174E22.2, RP11-541H12.1, CTD-2533K21.2, CTD-3187F8.12, RP11-983G14.5, KRT8P27, RP11-339B21.8, RP1-48J14.1, NAMPTP2, FER1L5, UNC93B8, RFX4, STK25P1, RP11-182E14.1, RP11-815I9.3, PVALEF, ST13P11, RP11-211N8.6, RP13-254B10.1,
RESP18, CICP5, RP11-560A7.1, RCC2P8, RP11-552O4.2, NANOGP7, OR10AH1P, DUX4L27, RP11-281P11.1, RP11-166N6.1, DUX4L37, GU182352.1, RP11-435I10.4, H2BW2, IGLVIVOR22-2, HAUS8P1, AMMECR1LP1, AC005034.2, MTCYBP19, LL22NC03-48A11.14, AC008746.10, CTC-425K20.1, RP13-177J6.3, FKBP4P2, AC005255.5,
REN, FDPSP8, RP11-591L14.1, RP11-452D2.1, RP1-102E24.6, RXYLT1, TRPC3, WIZP1, CT47A6, TMEM198, RP11-486E2.1, HLA-DQB3, RP11-192B18.1, ST6GALNAC6, RP11-241I20.4, MTND6P19, RP11-196G18.1, TMED10P2, GS1-466O4.3, AARS1P1, CTD-2139B15.1, ATG14, RP11-147K6.1, PRSS46P, SDCBP2P1,
OR3A3, RP11-26C10.1, AXIN1, AC027612.1, SLC25A3P1, CICP26, OR1S1, AC093724.2, RP4-592A1.4, JAKMIP2, GAS2L1, CABP2, RP11-40A7.2, RP1-300I2.2, DLGAP3, DPY19L1P1, SPAG11A, HMGN1P32, RP11-510M2.4, PSMC1, RPL36AP39, CIMAP1D, RP11-288E14.2, OR4A15, SNX19P1,
OR4C45, RP11-312J18.7, ACE3P, UNC93B2, PLEKHG5, BOLL, ABT1, UGT1A13P, CCT8L1P, AC016700.4, RP1-52J10.9, KY, HDDC3, CHRNA4, IZUMO4, ADGRA1, KAT5, HMGN2P28, CLCNKB, CA10, OR6Q1, EFCAB14P1, TRIM7, KRTAP6-1, RP11-235P11.1,
RP11-322N21.2, DUX4L35, OR6B1, PRDX2P1, RBM22P5, LIN28AP2, GS1-124K5.9, CATIP, ETFA, RPS4XP1, USP49, VPS4A, PPP2R3B, MBOAT4, RP11-335L23.2, SLC22A13, AC073135.4, WEE2, RP11-718M20.5, ASPG, RP11-820I16.2, CCIN, RP11-270M14.1, FAM227B, UQCRFS1P3,
TEX22, ZBED1P1, ECM1P1, RND2, PSMC1P6, RP11-7F18.1, CTC-571O20.1, AC139143.2, RPL31P56, RPRM, AC008694.3, SLC17A8, RBM8A, RP11-478C6.1, RP11-106M3.2, RP11-402K9.1, RP11-80F22.8, CETN3, DUX4L34, TSEN34, PSMC1P3, YWHAEP7, PCLAF, THG1L, CLDN17,
KB-1517D11.2, RP11-568G11.5, RP11-188C12.2, SLC24A1, PPIAP13, RP11-231I13.2, BEND5, SLC25A6P5, RPL23AP96, DBIL5P, KRT8P42, FAM216A, NOP56P2, SOCS5P4, RP11-323A7.1, CTD-3051L14.14, ARHGAP42P3, RP11-593F5.1, FGD5P1, ULK4P2, ODAD3, MYLK2, MNX1, OR52H1, PDCD6IPP2,
H2AB1, MTND2P11, ELOCP24, CEACAM16, KRT33B, RP11-481L19.2, C6orf136, OR11I1P, OR13E1P, MTND3P17, RP11-432M8.3, PTCD1, C1orf56, ATP5MG, MED10, RP5-1118D24.2, PHF2P2, C1QL1P1, RP11-291C6.1, RPL7AP72, OR7E160P, RP11-335E8.1, ZNF114P1, RP11-626I20.1, MRPS12,
OR52B4, RP11-481A20.8, OR9G1, CPEB1, SSX9P, RPL7AP12, CHEK2P2, RP11-376N17.4, MED15P4, RP11-1137G4.5, FAM166AP3, RPS2P39, OR14J1, GNG5P3, ARL2BPP2, RP11-390F4.2, KB-1572G7.5, TBC1D3JP, ANKRD20A18P, CNN2P12, MTND4LP2, IGLJCOR18, OR3A2, RP11-677M14.6, TET1P1

Transcription factor: NRL (neural retina leucine zipper)
